# Focal cortical dysplasia of Taylor

Organism: Homo sapiens
Source: Enrichr library Rare Diseases GeneRIF ARCHS4 Predictions
Set type: genes associated with a disease
Resource: https://www.ncbi.nlm.nih.gov/gene/about-generif

Genes (200):
PPFIA3, B4GALNT4, KLC2, SDC3, RIMS4, MATCAP1, NRXN2, GSK3A, CAMTA2, MED25, SNPH, SLC8A2, PAFAH1B1, PTPN23, CLSTN3, KIF1A, ADGRB2, NCOR2, PI4KA, ARHGEF10L, CRTC1, FAM131B, PRRC2A, MAPK8IP2, CDC42BPB,
SGSM2, GRINA, TMEM59L, TAOK2, KIFC2, PRRT2, KCTD17, TSPAN7, SNN, ANK2, PCBP4, RTN3, ARHGAP33, ABR, RAB3A, HCN2, FBXL19, MAPT, SYNGAP1, BRSK1, ARL8A, EPB41L3, MAPKBP1, KLC1, CELF3,
MAP1A, DLG4, OLFM1, SREBF2, APBB1, RAB6B, STXBP1, STX1B, SPTBN2, MTSS2, AGAP3, PRR12, MAPK8IP3, FAM168A, NDRG4, ARHGAP35, CDK5R1, TUBB2A, SYT1, ASPHD1, ATN1, UBXN6, B3GAT1, SEPTIN5, REXO1,
PLPPR2, UNC5A, TNK2, STX1A, SKI, DNM1, YWHAG, APC2, PSD, CDK16, KIF3C, DCTN1, PTPRS, MAPRE3, ACAP3, RUNDC3A, SEPTIN3, RALGDS, DAGLA, SYT11, SBF1, ATP1A3, PPP2R5B, NEURL4, SLC22A17,
PLD3, INTS1, TMEM63B, SEZ6L2, DOT1L, FAM219A, MAP7D1, CALM3, RTN4, PRRC2B, KCNC1, ULK1, GABBR1, PACS2, ENO2, MAP3K10, GRAMD1A, LMTK3, HDAC5, NACAD, CRMP1, WBP2, PIP5K1C, GDI1, ATP6V0A1,
CAMKV, NFASC, C14orf132, ASPNAT, AGAP1, NCDN, MTCL2, NISCH, TOM1L2, APLP1, MEGF8, CLIP3, KCNQ2, KCNJ9, ZDHHC8, PRR36, HPCAL4, RTN1, BSN, SYP, SCAF1, PODXL2, SPTBN4, GNB1, SPTAN1,
SULT4A1, EPB41L1, MAPK8IP1, KIF5A, CELSR3, ADGRL1, CIC, SIRPA, NSG2, DMTN, KIF1B, RP5-1187M17.10, ARHGEF11, DYNC1H1, MLLT1, NCS1, ATP6V0C, CEND1, PKD1, SIN3B, STMN3, INA, SLC12A5, APBA2, TMEM184B,
RIMS3, NLGN2, PLEKHM2, GNAO1, CTIF, ATCAY, BRSK2, NCKAP5L, HECTD4, RUSC2, CLASP2, ZC3H7B, DOCK3, ATXN7L3, MPP2, PPP1R12C, PDZD4, UNC13A, MAP4, TNPO2, MADD, RP11-1212A22.1, EVI5L, MGRN1, MAP2
